Organism: Homo sapiens
Source: Enrichr library PhenGenI Association 2021
Set type: genes mapped to variants associated with a trait
Resource: https://www.ncbi.nlm.nih.gov/gap/phegeni

Genes (16):
APOH, CDH10, CDH4, CEP112, EHF, ELF5, MIR5691, MRPS17P3, MSNP1, NKX2-3, RNA5SP444, RPS6P20, RPS6P21, SCUBE2, SLC25A28, VDAC1P7

Gene list: Glycoproteins
